Organism: Mus musculus (genes given as human orthologs)
Source: Harmonizome dataset MPO Gene-Phenotype Associations
Set type: phenotype
Association: gene-phenotype associations from phenotyping studies of knockout mice
Measurement: association by various assays depending on phenotype

Genes (8):
VAV3 BRAF KL SLC6A2 CHGA VAV2 PDC RNLS

Gene list: increased circulating noradrenaline level
greater than the normal blood amount of the hormone secreted by the adrenal medulla and acts as a neurotransmitter in the sympathetic peripheral nervous system and in some tracts of the CNS; noradrenaline is the demethylated biosynthetic precursor of epinephrine (Mammalian Phenotype Ontology, MP_0005665)
Link: http://www.informatics.jax.org/searches/Phat.cgi?id=MP:0005665
